# resistance to chemicals: decreased (Antimycin A)

Organism: Candida albicans SC5314
Source: Candida Genome Database phenotype annotations

Genes whose perturbation gives this phenotype (4):
- CWT1 (Cwt1p): null, homozygous diploid, classical genetics PMID:37500616
- RTG1 (Rtg1p): null, homozygous diploid, classical genetics PMID:37500616
- RTG3 (Rtg3p): null, homozygous diploid, classical genetics PMID:37500616
- ZCF11 (Zcf11p): null, homozygous diploid, classical genetics PMID:37500616

Parent terms: is a resistance to chemicals: decreased
